Gene set: decreased hippocampus pyramidal cell number
Species: Mus musculus (genes given as human orthologs)
Database: Harmonizome dataset MPO Gene-Phenotype Associations
Description: decreased number of the multipolar projection neurons in the hippocampus pyramidal cell layer (Mammalian Phenotype Ontology, MP_0009971)
Link: http://www.informatics.jax.org/searches/Phat.cgi?id=MP:0009971
Set type: phenotype
Association: gene-phenotype associations from phenotyping studies of knockout mice
Measurement: association by various assays depending on phenotype

Genes (9):
STAM, CLCN3, TUBA1A, EPG5, NR4A3, TRIB2, CSF1, CTNNA2, POU1F1
